Organism: Mus musculus (genes given as human orthologs)
Source: Harmonizome dataset MPO Gene-Phenotype Associations
Set type: phenotype
Association: gene-phenotype associations from phenotyping studies of knockout mice
Measurement: association by various assays depending on phenotype

Genes (28):
BDNF CACNG2 CHD7 DLX5 ESPN FGF10 GBX2 GRXCR1 HMX2 HMX3 HOXA1 JAG1 KCNJ10 KCNQ1 LOC102723475 MCOLN3 MYO6 NAGLU NTRK2 OTOG POU4F3 SIX1 SLC12A2 SLC26A4 SLITRK6
SRRM4 TBX10 ZEB1

Set: abnormal crista ampullaris morphology
any structural anomaly in the elevation found on the inner surface of the ampullae of each semicircular duct; filaments of the vestibular nerve pass through the crista to reach hair cells on its surface; the hair cells are capped by the cupula, a gelatinous protein-polysaccharide mass (Mammalian Phenotype Ontology, MP_0004249)
Link: http://www.informatics.jax.org/searches/Phat.cgi?id=MP:0004249
